# taste receptor binding

Organism: Rattus norvegicus
Source: Gene Ontology annotations
Aspect: molecular function
Evidence codes: IBA biological aspect of ancestor; IEA electronic annotation; ISO sequence orthology

Binding to a taste receptor.

Genes annotated directly (1):
- Reep2 (receptor accessory protein 2): enables, IBA; IEA; ISO

Identifier: GO:0031883
Parent terms: is a G protein-coupled receptor binding
